# KNS-42

Organism: Homo sapiens
Source: Enrichr library DepMap WG CRISPR Screens Sanger CellLines 2019
Set type: genes whose CRISPR knockout reduces the fitness of a cancer cell line
Resource: https://depmap.org/

Genes (409):
ABCD3, ABHD17A, ACACA, ACO2, ACTR3B, ADAM11, ADH5, AGAP6, AHCYL1, AK4, AKAP13, AKR7A3, AKTIP, ALDH9A1, ALG10B, AMD1, AMY1B, ANLN, ANO3, ANXA8L1, AP1S2, AP3S1, APC, ARHGAP11A, ARHGAP11B,
ARHGEF12, ARHGEF35, ARHGEF5, ARID2, ARID4B, ARL2BP, ARMC10, ARPC3, ARPC5, ASB6, ASH2L, ASPM, ATF4, ATF7, ATL2, ATP11B, ATP5MF-PTCD1, ATP5MGL, ATP5PD, ATP6AP1L, AZI2, BAK1, BAP1, BCL2L12, BDP1,
BMP2K, BMPR1A, BPTF, BRAF, BRAT1, BRD2, BRI3, BTAF1, BTF3, BTF3L4, C1QTNF5, C3orf70, CASTOR3P, CATSPERT, CCDC38, CCND2, CCNL1, CD3D, CDCA5, CDH2, CDK4, CDK6, CDRT15, CELSR2, CENATAC,
CEP192, CHCHD1, CHCHD3, CHTOP, CIAO2A, CIT, CITED4, CKS2, CLEC18B, CMC2, CNGA1, CNTNAP3B, COG1, COG3, COG6, COX19, COX20, COX6A1, COXFA4, CTAG1B, CYCS, DAZL, DCLRE1B, DDX3X, DEFB103B,
DEFB105A, DEFB114, DHX30, DMRTC1, DNAJC10, DPCD, DRD5, EAPP, EEF2KMT, EFNA3, EHMT2, EIF1AY, EIF3H, EIF3K, EIF4B, EIF4H, ELK1, ELOF1, ENPP3, EOLA2, ERBB4, EXOC2, EXT2, EXTL3, FAM120A2P,
FAM168A, FAM177A1, FAM50A, FAM91A1, FAR2, FBLIM1, FCER1A, FCGR1A, FECH, FERMT2, FGFBP3, FMC1-LUC7L2, FTSJ3, GABARAP, GJA1, GLE1, GNA11, GNG11, GPC1, GPHRB, GPX4, GSTA5, GTF2H4, GTF2H5, GTF2IRD2,
GTF2IRD2B, GZMA, H1-2, H2AB3, H2AC12, H2AC19, H2AC20, H2AC25, H2AC4, H2AC7, H2AX, H2AZ1, H2BC12, H3C15, H4C7, HAPLN2, HMGB3, HMGN2, HNRNPA1, HOXA9, HOXD13, HSBP1, HUWE1, IFRD1, IGDCC4,
IGF2BP2, INHBE, INO80C, INTS12, INTS5, IPO7, IPPK, ITGA1, ITGAV, ITGB5, ITIH3, KANSL1, KAT7, KCNJ9, KCTD10, KIAA1143, KIF14, KIF20A, KLF5, KRABD4, KRT8, KRT86, KRTAP12-4, KRTAP4-8, KRTAP5-3,
KRTAP5-8, KRTAP9-6, KYNU, LAMTOR1, LAMTOR2, LANCL3, LGALS9C, LIN54, MARCKS, MEAF6, MED1, MED12, MED19, MED23, MED26, MED29, MED8, MIS18BP1, MIX23, MKLN1, MLC1, MLST8, MOB4, MPHOSPH8, MRPL35,
MRPL37, MRPL47, MRPL55, MSX2, MTFMT, MTMR1, MTO1, MTRF1L, MYCN, MYL12A, MYSM1, NAA25, NAA38, NDUFA13, NDUFA5, NDUFAF4, NDUFAF8, NELFA, NELFE, NFE2L3, NFYA, NFYB, NOL11, NUDT16L1, NUTM2F,
OCM2, OLA1, OSBP, PA2G4, PAF1, PAK1, PDAP1, PDCD6IP, PER2, PFDN1, PHYHD1, PIGY, PIH1D2, PIM1, PKLR, PLEKHM1, PNMA6A, POC1A, POLR1E, POTEE, POTEG, POU5F1, POU5F1B, PPM1J, PPP1R14B,
PPP1R35, PPP4R2, PPRC1, PRAC1, PRAMEF11, PRR5-ARHGAP8, PRRC2A, PSMC5, PSMD8, PTBP1, PTK2, PTMA, PTMS, PTP4A2, PUM2, PYURF, RAB1A, RAB31, RABL3, RALGAPA1, RANBP1, RAP1B, RDM1, REPS1, REV3L,
RHOA, RIC1, RIT1, RLIM, RNF207, RNF4, RNF8, RPL26L1, RPL36AL, RPRD2, RRAGA, RSPH10B2, SART1, SCAF1, SCAF11, SCG5, SCGB1C1, SCNM1, SEC61B, SEC63, SELENOH, SFTA2, SKA3, SLC25A38, SLC25A5,
SLC4A7, SMAD4, SMG7, SMS, SNAPIN, SOFU1, SOX2, SRP14, SRP72, STAG2, STAT3, STIL, STRADB, SUGP2, SUMO4, SUPT4H1, SYVN1, TAF2, TAF5, TBC1D10C, TBCC, TBCE, TCEAL3, TEKT4, TELO2,
TFB2M, TIMCC, TIMM23, TLK2, TM2D2, TM9SF2, TMEM178A, TMEM184C, TOR1AIP2, TPI1, TRAPPC13, TRAPPC4, TRIM28, TRIM37, TRMT11, TUBG2, TVP23C, TYRO3, UBAP2L, UBE2S, UBQLN4, UQCRH, UQCRQ, UROD, USP32,
USP36, VCF2, VCX2, VHL, VPS52, VPS54, VRK1, VTI1B, WDR73, WNT1, WNT6, XAGE3, XPOT, YARS2, YPEL5, YWHAE, YWHAZ, ZC3H13, ZC3H15, ZCRB1, ZMAT2, ZNF141, ZNF236, ZNF285, ZNF320,
ZNF431, ZNF574, ZNF658, ZNF705D, ZNF705G, ZNF98, ZNHIT6, ZRANB2, ZZZ3
